# hsa-miR-340

Organism: Homo sapiens
Source: Harmonizome dataset TargetScan Predicted Nonconserved microRNA Targets
Set type: microRNA
Association: target gene-microRNA associations predicted using nonconserved miRNA seed sequences
Measurement: association by computational motif search

microRNA 340. microRNAs (miRNAs) are short (20-24 nt) non-coding RNAs that are involved in post-transcriptional regulation of gene expression in multicellular organisms by affecting both the stability and translation of mRNAs. miRNAs are transcribed by RNA polymerase II as part of capped and polyadenylated primary transcripts (pri-miRNAs) that can be either protein-coding or non-coding. The primary transcript is cleaved by the Drosha ribonuclease III enzyme to produce an approximately 70-nt stem-loop precursor miRNA (pre-miRNA), which is further cleaved by the cytoplasmic Dicer ribonuclease to generate the mature miRNA and antisense miRNA star (miRNA*) products. The mature miRNA is incorporated into a RNA-induced silencing complex (RISC), which recognizes target mRNAs through imperfect base pairing with the miRNA and most commonly results in translational inhibition or destabilization of the target mRNA. The RefSeq represents the predicted microRNA stem-loop. [provided by RefSeq, Sep 2009] (NCBI Entrez Gene Database, 442908)

Genes (848):
CPSF2, NCOA7, HSD11B1, TFAP2B, NFE2L2, STOX1, MRPL22, GBP5, MYORG, TP53RK, TDO2, IGFL1, ZDHHC2, CEP290, LSG1, TTC8, TMEM120B, AQP11, JRK, SLC28A3, RAB21, ANGEL2, TOR1A, MAP2, RPGR,
WDR64, LRRC18, ALG10B, ECHDC3, LMBRD2, YAF2, HLA-DMA, HELQ, GLMN, RADX, RIGI, RBM7, RFC5, USP9X, SORBS2, CBR4, UBXN2A, MCM4, SIRPB1, GYPE, KANSL1L, BAAT, KRT80, RAB6D, TNFAIP6,
HMGB2, EML1, OAS2, SNX5, EXO1, BMX, LMO7, ZNF616, TMEM71, PKHD1L1, PML, IQCH, CNTLN, MACF1, PCDH15, CCPG1, CLIC4, IL22, SLC31A2, BCOR, CXCL13, GLYATL3, FAM50B, FAM185A, PLSCR4,
TMEM100, NMD3, APOBEC4, IRAK4, NENF, C8orf34, PHOSPHO2-KLHL23, PGM3, PGM2, EVI2B, ZNF736, SH3GL3, STXBP4, CARMIL1, CFAP52, ZNF829, CHMP4C, DUSP18, DYNC1I2, SUCLG2, ZC3H12B, EDNRB, ARID2, BRIX1, MTMR10,
DHFR2, WDR89, KIF14, KLHL23, PNO1, DEPDC1B, CHL1, CRIPT, HSPA8, URB1, STAU1, MTMR12, ZNF239, IL20RA, GATM, SHISA3, RNF186, SLC49A4, FRG2C, TRMT11, KRT222, CFAP97, SWSAP1, CBR1, ADAMTS18,
SH3D19, MTX3, NUTM2D, TSPAN2, MATCAP2, XKRY, SMDT1, CEP57L1, PIP4K2C, TACR2, ACAD11, USP38, CEP44, TGM2, ZNF680, RGPD5, C1orf35, ASCL2, TRPA1, LOC730159, RBMXL1, DHCR7, RGPD4, VPS41, CAPN10,
CLMN, IQCJ, IFNA8, MS4A7, PLAUR, PRLR, ROCK2, PDE4D, B4GALT6, PDCD1LG2, ARFRP1, PRSS16, FRG2, XKRYP7, ZCWPW2, CAPN9, RFK, OPA3, RCCD1, DYNLT1, VPS13B, BMP8A, PJA1, KBTBD7, ERH,
SUMO4, WWP2, ANKS1B, CHD6, SVOPL, CYP26A1, GRAMD1C, RRP15, METTL6, TAF1D, PPIC, SHCBP1, SAXO6, DBR1, CEP63, TRMT61B, NUDT13, RGPD6, RBM41, SPAST, CCDC82, KCNA4, SELENOK, MARVELD3, REG3G,
FEZ2, ADAM20, SYNJ2, RP2, TXK, SYCP1, BMPR1A, CENPU, SHTN1, SDHAF4, CREB1, GPC6, PRELID2, COPA, SGCE, PHTF2, KMT5B, ABCB10, DIRC1, RGPD8, TCF7L1, ATAD2, KERA, CDY1B, GPR137C,
POLR2F, MORN2, NUP58, LYZL6, FMO3, CDY1, CYP24A1, ESYT3, IQCE, MAPDA, DLC1, NR1I2, CYP2U1, ABCB5, ELK4, TYSND1, HOXD8, LCORL, SCARB2, CAPRIN2, LRRC19, NBN, ATP2C1, DIAPH3, RAB11FIP5,
FTMT, NUP133, SYTL4, KGD4, ARSB, KCNMA1, CC2D2A, VPS13A, TOPORS, ATP12A, ANGPTL5, ZBTB11, CLDN8, RINT1, IL17F, POMP, ANXA3, PSMA1, CYP3A7, CLEC4M, SCML1, PRKD3, SLC11A2, RNF146, CTBS,
CHTF18, EPPIN, CYTIP, HERPUD1, LSM8, PLEK, LRRC1, ADH7, KIF25, CTR9, BDH1, CDH6, TTC17, CEP57, ZMYND11, LEFTY2, SLC2A2, MYL12A, LHFPL6, KIAA1143, STARD13, GNAL, DNAJA3, CYTH2, FBXO33,
MS4A4A, TRIM13, IL22RA2, DEGS1, OXCT1, FUCA2, ERLIN1, POGLUT3, C1D, ENPEP, CCR6, PSAT1, SLC25A16, CCDC146, ALPK2, RPAP3, SENP7, API5, CSE1L, SNCA, TNFAIP3, FAM174A, SANBR, ABHD10, NFE2L3,
NAA15, ZC3H11A, CD163, BNIP2, TRUB1, HBS1L, ZNF175, LXN, TNFSF10, TRMT6, CDC73, IBTK, PLD1, OPRM1, TRIM55, LAMA1, MARS2, SNX1, PRMT2, IFT70B, SAP30BP, IFT70A, GK5, PINK1, TSLIG3B,
GDAP2, AHCTF1, ALKAL1, MRPL47, PITPNC1, FSCB, SHOX, ZNF624, MRPL17, CLK4, HPS4, DYNC1I1, SVIP, ASB11, LOC100506422, HGF, CEP19, PPP1CB, MOXD1, SMIM15, DCAF12L1, PMPCB, ETV1, WDR44, AOC3,
SPATA18, MAL2, RPIA, MTHFR, MIA2, FBXO38, PKN3, CAV1, PLEKHA1, DNAI4, TUSC3, SYNPO2, ZNF236, STX17, DNASE2B, DAP3, ALAS1, STK10, KIAA0586, SLFN13, RAB20, NCK2, ZNF841, PPP1R3G, SMC2,
TRAPPC6B, TPR, NRF1, UFL1, NPC1, SNAPC3, TSSK1B, PDLIM5, ZCCHC18, LSM1, PCDHB4, CLIP4, GIT2, AMPD3, SEC23A, PTPRQ, RBL1, STEAP2, ATP13A3, KIDINS220, LAPTM4A, NCAPH, CILK1, ANLN, COBLL1,
TEX2, SEPTIN14, FGF13, CHIT1, FGF20, DENND1B, MCAM, LHX8, GLRA2, LUC7L, P2RY13, PERP, PDZRN4, CEACAM8, GLRA3, CUL4A, CWC22, PCDHGA7, PROSER2, TRIM35, ZNF28, TMEM38B, SEM1, TIAM1, TXNDC9,
COMMD10, PLCG2, DEUP1, SLC25A46, BNIP3, GAB1, PIP5K1B, FMOD, CTBP2, PLSCR3, TNKS2, KCNJ13, MMRN2, MMD, TNFRSF19, SCYL2, AGO4, SLC25A30, HEPHL1, PRRG4, PCDHB16, IFIT5, MTHFD2L, TBC1D8, KRTAP1-5,
OCLN, CRYM, ARMCX5, ZNF566, ZXDC, ACSL3, MBIP, ZNF850, CPQ, CALD1, NRG1, SOX7, AIMP1, TACR1, TAF2, ANAPC16, ANKRA2, TRIM37, COMMD6, ITGAV, ANKRD9, TRPC1, RPP30, SIAE, CNNM3,
ENO4, ISCA1, LYST, ZNF587B, DDX19A, TRIM59, IQCK, CALHM4, BTBD1, MRPL10, TOGARAM1, SH3TC2, PRDX6, GORAB, VIRMA, USH2A, MBP, SLC30A8, NUP62, ZNF133, CSAD, MCTP1, UHMK1, TRIM23, WDR17,
FZD7, ZNF326, RAP1A, PHYHIPL, CLP1, CAV2, DTWD1, SKAP2, RNF103, MCFD2, B4GALT4, ENAM, MOSPD2, ARMC2, KIAA0825, CCDC126, FBXO9, FBXO8, USP32, C5orf24, CDADC1, CD109, PIGW, NCK1, NR2C1,
PAM, PCDHAC1, NGLY1, CCDC144A, MAGEB10, RNF11, TVP23C, ZNF630, TVP23B, MTX2, KIAA0232, ITGAM, LCLAT1, GPR180, CXCL8, DGCR2, LEPROT, BIN2, ZSCAN26, NIPSNAP3B, LACTB, IPO7, ZNF451, NR0B2, FAM184A,
SUPT20H, SETX, ZNF701, RAPSN, KCNS3, LIN28B, CENPK, ZBTB1, SLC6A14, AHCY, SPECC1, GPCPD1, MROH9, AP5M1, FRMPD2, TTC38, CREBZF, AP1AR, SH3YL1, PF4V1, EPS15, CATSPERT, CNOT6L, RBM44, ALG13,
SAMD13, KLHDC1, NTRK2, ANKRD40, PPCS, MGAT2, NALF1, GDI2, PAFAH1B2, CCDC121, PLPPR1, OOSP2, ILRUN, A1CF, LTBP1, PSMB2, TDG, IFNE, DIDO1, PRPF18, ARF4, RNASEL, NCKAP5, SELENOF, GPATCH11,
PTBP2, TAFA4, FEZ1, SFTA3, SPTLC1, ZNF562, CIBAR1, PPIP5K2, QKI, KDM4D, FANCF, ZYG11B, KHSRP, DIXDC1, FAM91A1, ASF1A, KIF6, MID2, DIP2B, F2RL1, FGFR1OP2, RMDN2, LIN9, SYNJ2BP, COL6A2,
ZNF814, RICTOR, ARHGEF38, ATP23, FFAR4, CHM, SLC26A3, KCNS1, APPL1, CD69, RORB, SIKE1, APRG1, ATXN10, NEUROD4, DARS2, HYLS1, ZNF552, USP53, RGSL1, ZIM3, CDH1, ZNF501, EDRF1, UNC45B,
HAUS8, BNC1, RBM47, GCFC2, MCMDC2, SPCS1, SLC12A1, ZNF24, SLC12A8, PPM1A, TFEC, RAD50, CHRM2, ZXDB, RIOX2, MKX, MRPS23, ZNF800, HSPA13, RAB18, ZSCAN23, NCAM2, CFLAR, RPL37, ZNF569,
NEK6, SLC44A5, PRPF40A, ZFX, SLC25A24, SLC35G1, FEM1C, MCM10, PLCL1, ADIPOR2, ZNF181, IL36G, CDK17, PATL2, TRAPPC2, PEX2, YWHAH, ALDH3A2, RAG2, SNX16, PSPC1, SMC6, ALKAL2, N4BP1, ZNF655,
MRTFB, TOX4, NET1, PALLD, SERTM1, ST20-MTHFS, ST8SIA1, SUPT7L, MAGI2, H2AJ, AARSD1, DORIP1, MTCP1, ZNF337, SNX31, RIC8B, IL15, TIA1, WDHD1, COL24A1, SMIM17, ZKSCAN8, BMP2K, KBTBD3, LIFR,
ZNF607, ZNF670, CFAP65, RMDN1, CR2, MTHFS, SLC25A17, TRIM36, PAPLN, S1PR1, HMGCLL1, ZFP2, BTAF1, MLLT10, ATP5PB, OSBPL2, TBC1D4, NPTX1, THUMPD2, PLAAT3, STK35, B3GNT5, PGRMC2, MTFR1, TNFRSF21,
TRPC4, SEPTIN2, SLC9A2, AWAT2, KITLG, FJX1, ZNF81, DDIT4L, GLYAT, YOD1, FIP1L1, IL33R, PEBP1, STK17B, UBXN4, ITGA2, FBXL14, ZNF74, ZNF417, TBX22, MLH1, SRI, UBLCP1, MTRF1L, TRIM2,
CEP120, HOXA1, BEND2, GRIA4, DPY19L2, PPP6C, SELE, FGFBP3, ZNF345, ZNF354C, ERAP1, NMUR2, BCHE, CDIN1, CEP170, TMX3, KAT2B, SEC16B, GEN1, ARHGEF26, PGGT1B, PLXNA2, ETV6, RECQL, POLR1C,
GNG12, SPP1, CA9, PATJ, GNPDA2, CDKN2B, ITGA9, UBE2D1, KRCC1, ARHGAP24, EDN1, SYNM, CLCC1, ARFGEF3, CARD8, SFXN1, DBX2, CTNNB1, MYLIP, PAPOLA, DNAJC24, ATP1B4, GOLM2

Link: http://www.targetscan.org/cgi-bin/targetscan/vert_70/targetscan.cgi?mirg=hsa-miR-340
